Gene set: Ventral posterior complex of the thalamus
Species: Mus musculus (genes given as human orthologs)
Database: Harmonizome dataset Allen Brain Atlas Adult Mouse Brain Tissue Gene Expression Profiles
Set type: tissue
Association: gene-tissue associations by differential expression of gene across tissues
Measurement: gene expression by in situ hybridization

High expression (704):
THEMIS, GJC1, FRYL, MYO5A, GLRX2, PPARD, ABHD12B, SOCS6, KHDC4, MRPS9, EML3, RAP1GDS1, SPTLC2, ADARB2, SLC35E2B, TMEM139, RHOU, TMEM131, LHFPL6, SRXN1, CPLX1, PCDHA1, CCDC175, KDM3B, GGT7,
FHDC1, MCU, ZNF804A, ACKR3, MTMR7, SECISBP2L, ADARB1, EXTL3, ERO1B, PEAK1, NCEH1, TBC1D14, CAPN10, CRYBG1, USP44, DEPDC5, SH3D19, PTPN4, TSPAN14, DNAI1, CEND1, NSMF, IYD, SYNJ2, IFT57,
TEX56P, NCBP3, RAB37, RRP9, PDZD8, MB21D2, FAM110B, TTLL7, NEK1, ENAH, CASP16P, ITGB3, IRAG1, TP63, FBXO9, EHBP1, TNNT1, GZMA, CACNB2, PALS2, PPP4R4, CETN1, BOD1L1, TAFA4, SCUBE2,
LEF1, GRK1, VANGL1, ADGRF5, ADCY10, SERGEF, PRKCD, SYT9, OR6A2, RAB4A, HEXIM1, RORA, PLEC, NDUFA10, FRAS1, AFAP1, RTTN, TRMT10C, TSPAN9, ZFAND1, ATP11C, DNAAF19, OGFRL1, GPR12, PPP2R5D,
SLCO1B3, PRDX5, PPM1H, SIAH1, TMEM220, BMERB1, RHOB, ABCA9, MANBA, CLPX, IFT122, PLEKHG1, ATP5F1D, RORB, IAH1, SERPINA7, EIF2B3, CATSPERZ, SAMD5, ATP2A2, MSRB1, PALM2AKAP2, SLC25A37, RELL1, SHISAL1,
ARL5C, FEZ2, RAMP3, MLEC, SETD7, PDP1, IRS2, MINDY2, F2R, OR1J1, GBE1, UNC45A, ADAMTS19, WRAP73, GDPD5, ADAMTS15, ACOT13, PLEKHM2, DLST, ASPRV1, HOMER2, PHACTR4, PTPN7, ECM1, FAM20C,
GDF11, PTF1A, KCNC2, PLCB4, MEDAG, PTPN3, IL18R1, GLMN, TASL, WDR5, SNAPC5, ELMO1, ARSA, LRTM2, HR, FAR2, GABRD, MEGF9, SLCO2A1, PCDH9, C11orf87, CHRNB2, PPP2R5E, MRPL3, KCNQ3,
NSMCE2, ZFAT, MPC2, AMOTL1, WRN, CSE1L, GABBR2, PPM1L, WFDC9, ATG4A, CAMK1D, GRK3, ADGRA1, FZD6, MEIOB, TP53INP2, CTNNBIP1, VWC2, GLRX, LRRC59, GABRA4, NRIP3, SLC25A41, UGT2A1, EML1,
CNTN4, FCAMR, SHC3, COQ9, LCN8, GRM1, NUDT19, TRNP1, YEATS2, PDHX, PALLD, CLMN, ZFAND6, QRFPR, NCOA1, PABPC5, NUP37, SHOX2, BOK, SLC24A2, DHX36, FADS6, PHETA2, BTBD6, TUBGCP5,
CENPC, AIFM1, TLCD4, TPGS2, VASH2, SLC45A1, PLEKHA8, RMI1, IL1RAP, FIGN, LRRTM1, PCP4, NCAPD3, CCDC136, CADM4, ZBTB38, TRIM65, FH, PI4K2B, CDC6, CHRNA4, SLC6A13, USP48, BRI3BP, APBB2,
MTUS2, HMMR, MAP3K21, SPOCK1, RGS16, CTHRC1, PKD2, ZNF585A, UNC5C, SAP30BP, GOT2, TXK, ARL3, ZNF189, IL1B, TFCP2L1, TFEB, PRSS37, CNKSR1, SASH1, UTP11, PPP2CB, NRL, CDYL, MYO1B,
UBE2G1, CKAP4, ZMAT4, PRICKLE1, THSD7A, RGS8, TESMIN, CACNA1C, VIPR2, OPN3, OR1N2, APIP, C14orf93, UNC119B, FUNDC2, RAB3C, PRDX2, FAM163A, PEX5L, SIK3, CTRC, GSS, COMT, MMP23B, CBX4,
TMEM164, HERPUD1, INPP4B, PEX2, SLITRK6, CNKSR3, RCAN2, RASSF3, TSG101, BTBD2, STAMBP, IGF1R, POLR1E, CFAP107, TDP2, TSPAN33, UBE2W, FEN1, ZSCAN21, TBC1D22A, CCDC134, FUT9, PLEKHD1, HAS2, C1orf56,
ZNF266, VCF1, LPCAT4, REPS2, CRYBB3, COCH, NR2F1, STARD9, TBC1D25, RBM46, GALNT9, NT5DC3, LPP, AMD1, RAD54L2, GRB14, NOPCHAP1, PTPN2, NADK2, SEL1L3, DEPDC1B, SCFD2, CDKL5, LYPLA2, LAMP2,
SEMA6A, LAMA5, TSGA13, SH2D6, POLR1F, NARF, SPIRE1, MSANTD4, B4GALT5, RBM48, HTRA4, HRH3, PTGER3, PCDHB11, OXNAD1, RAPH1, AP4B1, ASIC2, TIMMDC1, GPC1, GRK5, ABCF1, MEX3C, SKIC8, RAP1GAP,
SYDE1, TMEM184C, IL9R, FABP4, NTNG1, MYLK4, S100G, PGK1, NSUN5, TAGAP, SURF6, SENP1, ARID5A, PAXX, GADD45B, MYH13, INSYN1, AKAP6, MRS2, SLC22A16, ANAPC7, ATXN7L3, XYLT2, BHLHE23, INA,
IL23A, PDE7B, CLEC4M, KCNIP4, TRDMT1, SENP8, ARL14EP, TIAM1, RAB23, GRSF1, PRDM6, FKBP14, PAQR8, TSPAN11, CDK16, NUP35, TUBB2A, SFTPD, SHANK3, RMND5A, CD47, BRF2, SHE, PRSS27, DIO2,
AIRIM, SPTAN1, FRMPD1, TTC19, NLRC3, RGS7BP, FGF16, MMS22L, WNT3, NGF, NIPSNAP2, TRIP11, DRD3, ACTL9, GPR15, AKAP10, ARFGEF2, STAR, ENTREP1, ANKRD34C, ZDHHC14, LRRN2, TMEM82, CCM2, SACK1G,
NCAPH, TNFRSF11A, CNTLN, WNK2, FLT3, UNKL, EEF2KMT, TMC5, AKR1E2, LANCL3, CRIM1, DGKI, PNLIPRP2, TM7SF3, ILDR1, SLC1A1, KITLG, BMPER, CFTR, CCDC60, MGST3, ELL2, CLDND2, SPSB3, PRSS41,
KLHL11, EVA1B, PHLPP1, AOPEP, TPGS1, CHD9, AGFG1, TLN2, CLASP2, PIRT, TMEM163, ACAD11, MICAL2, METTL16, SNAP23, CXorf65, IMPA1, ARHGEF40, MRI1, GPCPD1, UQCRFS1, FGD3, GHDC, TMPRSS3, ABCA13,
GPX1, NHLRC2, GABRB2, FLNB, SYTL3, BARX1, SLC26A9, CCDC102A, RFT1, MRPS16, EPN3, SLC12A8, ZFP37, ZRANB1, GNAZ, RIOK1, ATG9A, ESYT2, GALNT17, GALK2, KCNJ9, ADPGK, NT5C3B, TEDC2, RASGEF1B,
KRT82, PIK3R2, SCIN, ARHGEF37, MIX23, MRPL49, PGM5, TXN, ORC2, MYADML2, IL27RA, RAD23A, DLG3, ZNF646, PEBP1, NEFH, BLM, NFE2L3, MRGPRX1, SRGAP1, RNASE9, SFMBT2, PNPLA3, NUDT4, GOT1,
TAS2R13, REV1, SACK1C, APC, NUP214, KIAA0513, MYBPH, WDR44, NPAS3, DCLK2, CYB5R2, NOL9, AVPI1, LRRIQ3, PINX1, TDRD9, DDAH1, KANSL3, ST6GALNAC1, THOC1, TRAP1, DDX41, OR52B4, RASGRP4, PTAR1,
DUSP12, PRKCH, IRAK4, TRMT10B, RBM41, TMEM65, CHRNE, TEP1, MMGT1, GPR82, ZDHHC22, FABP1, RNF112, HYCC2, ALPI, OSBPL5, PHYH, GTF2IRD1, ARV1, PPFIBP1, UBA3, CDKN1B, ZNF322, MCF2, POR,
EDARADD, ACTRT3, DLGAP4, FSTL4, INPP5A, CLMB, ZNF385A, MGAT5, INPP4A, RLN3, TEKT5, NDUFS6, ZFHX3, ADNP2, ADAM11, ABHD16B, POLR2F, PPM1B, UGT2B17, FCGBP, EPO, CBX8, DUS2, HIRA, ADCY8,
MED29, RCC2, PKP2, DYNC2I1, VEGFA, C2CD3, KCNA4, PRRT4, ZNF706, SDK2, CLTC, TAF7L, TCF7L2, AUTS2, YBEY, CIT, FHIP2B, H2AJ, CUX2, RASL11A, NME4, KCNC1, COX5A, OSBPL3, EFNA4,
CDK19, TRPM2, DCAF11, INPP5J, TTC5, FNDC4, CYP46A1, L1CAM, FRMD4A, XAF1, TIPRL, TBCK, ATRX, RBFOX1, OTOP1, PEX7, CCDC87, EOMES, MTERF1, RAB38, FSAF1, PMVK, MICU1, LZIC, INO80C,
NIN, OR10A2, PROS1, COLGALT2, CACNG5, KNDC1, SNCAIP, DFFB, KBTBD4, IQCK, PSTPIP1, SLC45A4, CDAN1, CTR9, NMRK2, TSPO2, GLP2R, CNNM2, CCDC70, CCNG1, RIMS3, RGP1, LTV1, SCN1B, ITGB1BP1,
HDAC5, TXNRD1, OR7C2, IGFALS

Low expression (449):
ZNF518A, ZNF711, MRGPRX3, CROCC, WSCD2, CRIPTO, NEU2, SLC9A9, AFDN, LMAN2L, TSR3, ARHGAP33, B3GNT2, VANGL2, RPS10, FSCN3, FBN1, EML5, PLA1A, GARIN5A, SCGB3A1, AADACL4, EPB41L1, GIPC2, CUL4B,
TRPC5, TMEM217, NFYA, CPA1, TSPYL5, NEURL1, KLHDC8B, AMER3, STXBP5L, CYP26A1, IL16, SYN3, CADPS2, ERP29, GTF2A2, CYP2C8, MAP2K1, MMD2, PJVK, C8orf58, RELN, ADAM18, CADM1, HEMGN, PSMF1,
CACYBP, QRFP, CTDSPL, RPS12, SSH2, STARD7, CCDC171, ACTN1, SSBP3, LYZL4, AKR1B1, CHMP2A, RGS10, SLC24A4, HOXA6, XTBD1, LEO1, PPM1D, RPA3, SLC39A6, MPP4, CACNA1E, TAGLN2, LOC728637, SLC9A3,
PGC, LRRC58, GCNT2, EPHX1, C1orf115, STX19, NAGK, ALDH4A1, SLC67A2, SLC30A10, EID2B, PHYHIPL, PGRMC1, PTGR1, FCHO2, INSL5, GPRIN1, CSHL1, ACAT2, FXYD6, HSF2, TMEM181, SYT17, SLC9A5, LOC728392,
IGSF21, HUNK, HM13, TSN, DPM2, PAK6, PHC2, DLG1, HYLS1, PPP1R3B, IL1RAPL2, DTNA, RYR2, PRR9, RCOR2, TMEM52, NTN1, LAIR1, LAYN, C1orf21, PLK5, ZFP82, TST, ERCC6L, PSD,
PLEK, NGEF, ACTR3, GREB1L, NLGN2, GLYCTK, CASTOR2, SLC25A24, SH2D7, PARM1, METTL18, HYPK, ATP8A1, FXYD1, SOX5, GCK, TMEM109, CXorf66, UBL4A, IQSEC3, ANKRD6, STAT4, CCR8, GALNT2, ENSA,
TLR1, KHDRBS2, CNRIP1, CFLAR, ADAM2, SPHKAP, FTCD, NSMCE1, CELF4, CLN8, RABL3, RADIL, PENK, YTHDF2, DKK3, RPS2, COL6A1, CHST15, SH3PXD2A, GPR85, GATA4, GFUS, DUOXA2, NIPAL1, FREM2,
ERAP1, BEAN1, GRK4, PNMA8B, HCN1, PUDP, SLC22A17, MLC1, CDH9, LAMP5, NDST4, SLAIN2, GMIP, C1QTNF3, USB1, NPNT, NR3C2, SSBP2, SUSD4, ANGPT1, PSMD12, ASPHD2, SLC35D4, FBXL19, RHBDF1,
CHTF18, CRBN, MAP4K1, IGFBPL1, PROK2, LRPAP1, RCAN1, RASGEF1A, LRRC34, NEK7, ADCYAP1R1, CPNE6, CNTF, NEK8, RFX3, CD96, LYSET, TMED3, MAP9, CNR1, PGRMC2, SERPINI1, TMEM91, BTK, RNPS1,
C1GALT1, CMIP, CRH, PTN, ATAD2, DAB1, TMEM50A, MCEMP1, SRGAP3, MRPS6, TOR1A, LYPD1, PSMB4, PHF6, SYT10, KRT32, CD164, TMEM131L, IGLON5, CTBP2, GGA2, LYSMD3, PRLHR, GTF2H2, BPIFA3,
MRPS18C, DCBLD1, CLIC1, C20orf173, TMEM64, ACKR1, RHBDL3, GORASP2, SLC23A3, SLC22A25, SAMSN1, CACNG8, GLG1, GORASP1, LGALS9B, LRRC73, NAA15, A1CF, PLD3, TRERF1, PMEPA1, TOMM70, HMGCS2, SLC7A14, NTRK3,
ZMAT2, SFRP1, EIF4E3, NCAM2, INTS8, TRHDE, MMP17, KPLCE, HPCA, STAG1, COG4, RAG2, ADAMTS12, EDDM3B, ETFB, DTWD1, CFAP68, SPEF2, ARHGAP26, ZNF780A, TRAM2, JPT1, RAB3B, CDC73, UCK1,
TRMT112, FDFT1, DLGAP2, RPS6KA2, TERF2, P3H1, PIGF, SYCE3, FUT4, BCL6, ADAM33, PELI3, UBR1, C8orf34, POLD2, PER3, PARP9, DDIT4L, HPS4, BTG3, EPB41L5, GNMT, COQ4, ROBO2, BOC,
ADGRA3, FUNDC1, CIMAP1C, KLHL7, GLOD5, ACAD10, SPNS2, RNF139, RAMP2, PTPRU, PRPF38B, SLC9A6, KLK7, LHX9, VAV2, AKAP8L, TUBE1, SNCA, CABYR, NPTX1, TMEM221, TMEM37, POLE4, ATL2, SNTG1,
UNG, DNAJC17, MACO1, CCDC83, TAS2R60, NDUFAF2, CFAP418, MARCHF4, P2RX2, TBL1X, CIBAR1, USP11, SF3A1, CNTN5, EIF3K, KLHL31, ARHGDIG, NSDHL, BRPF3, PRXL2B, ZNF446, HDAC10, PAM, FADS1, ODAD3,
NXN, NRAS, EMG1, NUCB1, SLIT2, ANKEF1, GABRG2, VPS26B, ANO2, TNFRSF11B, CNTNAP4, ZNF286A, PRR23A, KCNT1, MEST, CTSS, MRAP2, RAB26, PAX9, TMEM74, ARHGAP17, APEX2, CCSER1, TNPO1, REEP6,
LCLAT1, MZF1, STARD3NL, ARHGAP20, ZBTB11, ACSM4, DGKD, CYGB, PCDHA2, FADS2, AGRP, RTP1, TMEM45B, NETO1, GPR26, KDM8, CCDC106, COX4I2, FOSL1, CRYZL1, LRRK2, MBOAT7, TMEM234, DMBX1, NUBP2,
KDM5C, RABGAP1, FASLG, RSPO2, TCFL5, LHX4, IL1R2, RPL12, RHPN1, C1QTNF9B, LACC1, BCLAF3, RRM2B, AKR1D1, BTRC, NUP210, ZMYM3, SQLE, RNF40, CDKN1A, TNR, RGS14, NME3, PIK3C2A
